2,4-dienoyl-CoA reductase (NADPH) activity
Canis lupus familiaris, Gene Ontology annotations

Catalysis of the reactions: a 4,5-saturated-(2E)-enoyl-CoA + NADP+ = a (2E,4E)-dienoyl-CoA + H+ + NADPH, and a (2E,4Z)-dienoyl-CoA + H+ + NADPH = a 4,5-saturated-(2E)-enoyl-CoA + NADP+.

Identifier: GO:0008670
Parent terms: is a oxidoreductase activity, acting on the CH-CH group of donors, NAD or NADP as acceptor
Aspect: molecular function
Evidence codes: IBA biological aspect of ancestor; IEA electronic annotation

Genes annotated directly (2):
- DECR1 (2,4-dienoyl-CoA reductase 1): enables, IBA; IEA
- DECR2 (2,4-dienoyl-CoA reductase 2): enables, IEA
